Compound: corbadrine
Species: Rattus norvegicus
Database: DrugCentral

Targets (6):
- Adra1a (adrenoceptor alpha 1A): pKi 5.44; gpcr
- Adra1b (adrenoceptor alpha 1B): pKi 5.44; gpcr
- Adra1d (adrenoceptor alpha 1D): pKi 5.44; gpcr
- Adra2a (adrenoceptor alpha 2A): pKi 6.69; gpcr
- Adra2b (adrenoceptor alpha 2B): pKi 6.69; gpcr
- Adra2c (adrenoceptor alpha 2C): pKi 6.69; gpcr
